# Leber congenital amaurosis 9

Organism: Homo sapiens
Source: GenCC gene-disease validity submissions

Genes (1):
- NMNAT1 (nicotinamide nucleotide adenylyltransferase 1): strong (autosomal recessive, Labcorp Genetics (formerly Invitae)) PMID:22842227 PMID:22842229; definitive (autosomal recessive, G2P) PMID:12734549 PMID:22842227

Identifier: MONDO:0012056
